# increased carcinoma incidence

Organism: Mus musculus (genes given as human orthologs)
Source: Harmonizome dataset MPO Gene-Phenotype Associations
Set type: phenotype
Association: gene-phenotype associations from phenotyping studies of knockout mice
Measurement: association by various assays depending on phenotype

greater than the expected number of any of a variety of malignant neoplasms arising from epithelial cells, occurring in a specific population in a given time period; carcinomas are usually glandular or squamous in origin (Mammalian Phenotype Ontology, MP_0002038)

Genes (164):
A4GNT ABCB4 ACOX1 ACP3 ACTB AHR AMHR2 ANXA7 APC APEX1 ATAD5 ATM ATP11C ATP2A2 ATP2C1 AURKA AURKB B3GNT6 BECN1 BHLHA15 BHMT BIN3 BRAF BRCA1 BRCA2
BTG3 BUB1 BUB1B CABLES1 CBX7 CCNDBP1 CDKN1A CDKN1B CDKN2A CDKN2B CDKN2C CERS2 CHUK CTNNB1 DCC DDB2 DKC1 DNA2 DNAI7 DOK1 DOK2 DOK3 E2F1 EAF2 ENTPD5
ERRFI1 F3 FAH FANCD2 FBXO4 FHIT FOXM1 FSHR FZR1 GNAI2 GNMT GON4L GPRC5A GPX7 GTF2IRD1 HCK HIC1 HPRT1 HRAS HTATIP2 IFNG IL10 IL12RB2 IQGAP2 KRAS
LIG1 LIG4 LMO7 LTBP4 LZTS1 MAD1L1 MAD2L1 MC4R MCM4 MCM9 MDM2 MEN1 MET MIR122 MLH1 MSH2 MSH3 MSH6 MSMB MUC2 MUS81 MZF1 NBN NCOA5 NF1
NF2 NKX2-8 NR1H4 NUDT1 OGG1 PAQR3 PINX1 PLK1 PLK3 PMS2 POLD1 POLE POLH PPARD PPP2R1A PRDM2 PRDX1 PRF1 PRKAR1A PRLR PSMB9 PTEN RASSF1 RASSF5 RB1
RGPD1 RINT1 RNF8 ROBO1 S100A4 SCRIB SFN SIRT2 SMAD3 SMG1 SMURF2 SPTBN1 SRPX SSBP2 STAG1 STK11 TES TFF1 TGFB1 TGFBI THRB TIAM1 TLR2 TNK1 TOM1L2
TP53 TP53BP2 TP63 TP73 TPX2 TRIM24 TRIM62 TSC1 TSC2 TUSC2 TXNIP UACA XPA XPC

Link: http://www.informatics.jax.org/searches/Phat.cgi?id=MP:0002038
